Drugs and their targets in the Therapeutic Target Database (DSigDB)
Organism: Homo sapiens

CHEMBL391384: inhibitor of HDAC4, HDAC6
CHEMBL472631: inhibitor of HDAC4, HDAC6, HDAC1
CHEMBL507114: inhibitor of HDAC6
CHEMBL474097: inhibitor of HDAC6
CHEMBL1290142: inhibitor of HDAC6
CHEMBL337584: inhibitor of HDAC6
Tubacin: inhibitor of HDAC6
Ricolinostat: drug s of HDAC6
CHEMBL475301: inhibitor of HDAC6
CHEMBL511212: inhibitor of HDAC6
CHEMBL475714: inhibitor of HDAC6
CHEMBL512644: inhibitor of HDAC6
CHEMBL454438: inhibitor of HDAC6
thiolate analogue, 26a: inhibitor of HDAC6
CHEMBL564876: inhibitor of HDAC6
NILTUBACIN: inhibitor of HDAC6
CHEMBL473270: inhibitor of HDAC6
IDS: inhibitor of HGF, FGF1
N,O6-Disulfo-Glucosamine: inhibitor of HGF, FGF2, FGF1
yc-1: inhibitor of HIF1A
PX-478: inhibitor of HIF1A; drug s of HIF1A
PD166866: inhibitor of HIF1A; drug s of HIF1A
PF-3052334: inhibitor of HMGCR
aspirin: multitarget of HMGCR; inhibitor of HMGCR; drug s of HMGCR
Mevastatin: antagonist of HMGCR
7,9-Octadecadiynoic acid: inhibitor of HMGCR
pravastatin: inhibitor of HMGCR; drug s of HMGCR
CHEMBL258583: inhibitor of HMGCR
coenzyme A: inhibitor of HMGCR
ATORVASTATIN CALCIUM: inhibitor of HMGCR
simvastatin: inhibitor of HMGCR; drug s of HMGCR
CHEMBL483819: inhibitor of HMGCR
CHEMBL261334: inhibitor of HMGCR
cerivastatin: inhibitor of HMGCR; drug s of HMGCR
CHEMBL504781: inhibitor of HMGCR
MEGLUTOL: inhibitor of HMGCR
CHEMBL448462: inhibitor of HMGCR
9-Octadecynoic acid: inhibitor of HMGCR
7,9-tetradecadiynoic acid: inhibitor of HMGCR
LMFA01030737: inhibitor of HMGCR
